# Propanoate metabolism

Organism: Caenorhabditis elegans
Source: WormEnrichr library KEGG 2019
Set type: genes taking part in a curated pathway

Genes (29):
- acdh-10 (putative medium-chain specific acyl-CoA dehydrogenase 10, mitochondrial)
- acdh-7 (Medium-chain specific acyl-CoA dehydrogenase, mitochondrial)
- acdh-8 (medium-chain acyl-CoA dehydrogenase)
- acs-19 (Acetyl-coenzyme A synthetase)
- alh-8 (putative methylmalonate-semialdehyde/malonate-semialdehyde dehydrogenase)
- bckd-1A (2-oxoisovalerate dehydrogenase subunit alpha;2-oxoisovalerate dehydrogenase subunit alpha, mitochondrial)
- bckd-1B (2-oxoisovalerate dehydrogenase subunit beta, mitochondrial)
- C32E8.9 (Ethylmalonyl-CoA decarboxylase)
- dbt-1 (Lipoamide acyltransferase component of branched-chain alpha-keto acid dehydrogenase complex, mitochondrial)
- dld-1 (Dihydrolipoyl dehydrogenase, mitochondrial)
- ech-1.1 (Trifunctional enzyme subunit alpha, mitochondrial)
- ech-1.2 (Trifunctional enzyme subunit alpha, mitochondrial)
- ech-6 (putative enoyl-CoA hydratase, mitochondrial)
- ech-7 (putative enoyl-CoA hydratase, mitochondrial)
- gta-1 (putative 4-aminobutyrate aminotransferase, mitochondrial)
- hach-1 (3-hydroxyisobutyryl-CoA hydrolase, mitochondrial)
- kat-1 (Acetyl-CoA acetyltransferase homolog, mitochondrial)
- ldh-1 (L-lactate dehydrogenase)
- mce-1 (Methylmalonyl-CoA epimerase, mitochondrial)
- mlcd-1 (Malonyl-CoA decarboxylase, mitochondrial)
- mmcm-1 (putative methylmalonyl-CoA mutase, mitochondrial)
- pcca-1 (Propionyl-CoA carboxylase alpha chain, mitochondrial)
- pccb-1 (Propionyl-CoA carboxylase beta chain, mitochondrial)
- pod-2 (acetyl-CoA carboxylase;biotin carboxylase)
- suca-1 (Succinate--CoA ligase)
- sucg-1 (Succinate--CoA ligase)
- sucl-1 (Succinate--CoA ligase)
- sucl-2 (Succinate--CoA ligase)
- T02G5.7 (Acetyl-CoA C-acetyltransferase)
